UFL1 (Homo sapiens): relations recorded in curated interaction databases (part 2 of 2)

UFL1 interacts with NKAPP1 (BioGRID) [PMID 32807901]; NKRF (BioGRID) [PMID 32807901]; NME2 (BioGRID) [PMID 32807901]; NOC4L (BioGRID) [PMID 32807901]; NONO (BioGRID) [PMID 32807901]; NOP14 (BioGRID) [PMID 32807901]; NOP2 (BioGRID) [PMID 32807901]; NOP56 (BioGRID) [PMID 32807901]; NOP58 (BioGRID) [PMID 32807901]; NPM1 (BioGRID) [PMID 32807901]; NPM3 (BioGRID) [PMID 32807901]; NR2C2 (BioGRID) [PMID 30463901]; NSUN2 (BioGRID) [PMID 32807901]; NT5DC2 (BioGRID) [PMID 32807901]; NTPCR (BioGRID) [PMID 32807901]; NTRK1 (BioGRID) [PMID 25921289]; NUDC (BioGRID) [PMID 32807901]; NUDT21 (BioGRID) [PMID 32807901]; NUP155 (BioGRID) [PMID 32807901, 34079125]; NVL (BioGRID) [PMID 32807901]; OBI1 (BioGRID) [PMID 32807901]; ODR4 (BioGRID) [PMID 32807901]; OGT (BioGRID) [PMID 32807901]; OPTN (BioGRID) [PMID 33545068]; OR13C4 (BioGRID) [PMID 32807901].
UFL1 interacts with OR1M1 (BioGRID) [PMID 33961781]; OR2M7 (BioGRID) [PMID 33961781]; OR3A2 (BioGRID) [PMID 32807901]; OR6T1 (BioGRID) [PMID 33961781]; OSBPL8 (BioGRID) [PMID 32807901]; OST4 (BioGRID) [PMID 35271311]; OSTC (BioGRID) [PMID 32807901]; OTUD4 (BioGRID) [PMID 32807901]; P2RY6 (IntAct/BioGRID) [PMID 30833792]; P4HB (BioGRID) [PMID 32807901]; PABPC1 (BioGRID) [PMID 32807901]; PABPC4 (BioGRID) [PMID 32807901]; PABPN1 (BioGRID) [PMID 32807901]; PACC1 (IntAct/BioGRID) [PMID 28514442, 33961781]; PAICS (BioGRID) [PMID 32807901]; PAK1IP1 (BioGRID) [PMID 32807901]; PANK4 (BioGRID) [PMID 32807901]; PANX1 (BioGRID) [PMID 34079125]; PARP1 (BioGRID) [PMID 32807901]; PAXBP1 (BioGRID) [PMID 32807901]; PCBP1 (BioGRID) [PMID 32807901]; PCBP2 (BioGRID) [PMID 32807901]; PCBP3 (BioGRID) [PMID 32807901]; PCLO (BioGRID) [PMID 32807901]; PCMT1 (BioGRID) [PMID 32807901].
UFL1 interacts with PCNA (BioGRID) [PMID 32807901]; PDHA1 (BioGRID) [PMID 32807901]; PDIA6 (BioGRID) [PMID 32807901]; PELP1 (BioGRID) [PMID 32807901]; PES1 (BioGRID) [PMID 32807901]; PFDN2 (BioGRID) [PMID 32807901]; PFKFB2 (BioGRID) [PMID 32807901]; PFKFB3 (BioGRID) [PMID 32807901]; PGAM4 (BioGRID) [PMID 32807901]; PGAM5 (BioGRID) [PMID 32807901]; PGRMC1 (BioGRID) [PMID 32807901, 35271311]; PGRMC2 (BioGRID) [PMID 32807901]; PHB1 (BioGRID) [PMID 32807901]; PHB2 (BioGRID) [PMID 32807901]; PHF5A (BioGRID) [PMID 32807901]; PHF6 (BioGRID) [PMID 32807901]; PHGDH (BioGRID) [PMID 32807901]; PHLDA3 (IntAct) [PMID 17353931]; PIGH (BioGRID) [PMID 33961781]; PIGT (BioGRID) [PMID 32807901]; PKM (BioGRID) [PMID 32807901]; PLEKHA4 (BioGRID) [PMID 31091453]; PLG (BioGRID) [PMID 32807901]; PLRG1 (BioGRID) [PMID 32807901]; PLS3 (BioGRID) [PMID 32807901].
UFL1 interacts with POLD1 (BioGRID) [PMID 32807901]; POLDIP3 (BioGRID) [PMID 32807901]; POLR2B (BioGRID) [PMID 32807901]; POLRMT (BioGRID) [PMID 32807901]; POP1 (BioGRID) [PMID 32807901]; PPIA (BioGRID) [PMID 32807901]; PPIL1 (BioGRID) [PMID 32545848]; PPM1B (BioGRID) [PMID 32807901]; PPP1CC (BioGRID) [PMID 32807901]; PPP2R1A (BioGRID) [PMID 32807901]; PPP2R2A (BioGRID) [PMID 32807901]; PPP2R5B (BioGRID) [PMID 32807901]; PPP6C (BioGRID) [PMID 32807901]; PPP6R3 (BioGRID) [PMID 32807901]; PRDX1 (BioGRID) [PMID 32807901]; PRDX2 (BioGRID) [PMID 32807901]; PRDX3 (BioGRID) [PMID 32807901]; PRDX4 (BioGRID) [PMID 32807901]; PRDX6 (BioGRID) [PMID 32807901]; PRELP (BioGRID) [PMID 32807901]; PRKAA2 (IntAct/BioGRID) [PMID 32707033]; PRKDC (BioGRID) [PMID 32807901]; PRKN (BioGRID) [PMID 35256949, 35509820]; PRKRA (BioGRID) [PMID 32807901]; PRMT1 (BioGRID) [PMID 32807901].
UFL1 interacts with PRMT5 (BioGRID) [PMID 32807901]; PRNP (BioGRID) [PMID 36543142]; PRPF19 (BioGRID) [PMID 32807901]; PRPF31 (BioGRID) [PMID 32807901]; PRPF38B (BioGRID) [PMID 32807901]; PRPF40A (BioGRID) [PMID 32807901]; PRPF6 (BioGRID) [PMID 32807901]; PRPF8 (BioGRID) [PMID 32807901]; PRPS1 (BioGRID) [PMID 32807901]; PRPSAP1 (BioGRID) [PMID 32807901]; PSIP1 (BioGRID) [PMID 32807901]; PSMA3 (BioGRID) [PMID 32807901]; PSMA4 (BioGRID) [PMID 32807901]; PSMA6 (BioGRID) [PMID 32807901]; PSMB1 (BioGRID) [PMID 32807901]; PSMB2 (BioGRID) [PMID 32807901]; PSMB4 (BioGRID) [PMID 32807901]; PSMC2 (BioGRID) [PMID 32807901]; PSMC3 (BioGRID) [PMID 32807901]; PSMC4 (BioGRID) [PMID 32807901]; PSMC5 (BioGRID) [PMID 32807901]; PSMC6 (BioGRID) [PMID 32807901]; PSMD1 (BioGRID) [PMID 32807901]; PSMD10 (BioGRID) [PMID 32807901]; PSMD11 (BioGRID) [PMID 32807901].
UFL1 interacts with PSMD12 (BioGRID) [PMID 32807901]; PSMD13 (BioGRID) [PMID 32807901]; PSMD14 (BioGRID) [PMID 32807901]; PSMD2 (BioGRID) [PMID 32807901]; PSMD3 (BioGRID) [PMID 32807901]; PSMD4 (BioGRID) [PMID 32807901]; PSMD6 (BioGRID) [PMID 32807901]; PSMD7 (BioGRID) [PMID 32807901]; PSMD8 (BioGRID) [PMID 32807901]; PSPC1 (BioGRID) [PMID 32807901]; PTBP1 (BioGRID) [PMID 32807901]; PTCD3 (BioGRID) [PMID 32807901]; PTCHD3 (BioGRID) [PMID 32807901]; PTDSS1 (BioGRID) [PMID 32807901]; PTGES3 (BioGRID) [PMID 32807901]; PTH1R (BioGRID) [PMID 33961781]; PTP4A3 (IntAct) [PMID 17353931]; PTPN1 (BioGRID) [PMID 32877691]; PTPRO (BioGRID) [PMID 32545848, 32807901]; PTRH2 (BioGRID) [PMID 32807901]; PTS (BioGRID) [PMID 32807901]; PUF60 (BioGRID) [PMID 32807901]; PUM1 (BioGRID) [PMID 32807901]; PWP1 (BioGRID) [PMID 32807901]; PWP2 (BioGRID) [PMID 32807901].
UFL1 interacts with PXMP2 (BioGRID) [PMID 34079125]; PYCR3 (BioGRID) [PMID 32807901]; PYGB (BioGRID) [PMID 32807901]; QARS1 (BioGRID) [PMID 32807901]; QKI (BioGRID) [PMID 32807901]; QPCTL (BioGRID) [PMID 32807901]; RAB3B (BioGRID) [PMID 34079125]; RAB9A (BioGRID) [PMID 34079125]; RAC2 (BioGRID) [PMID 31871319]; RACK1 (BioGRID) [PMID 32807901, 35271311]; RADX (BioGRID) [PMID 32807901]; RALY (BioGRID) [PMID 32807901]; RAN (BioGRID) [PMID 32807901]; RANBP1 (BioGRID) [PMID 32807901]; RANBP10 (BioGRID) [PMID 32807901]; RARA (BioGRID) [PMID 32807901]; RARS1 (BioGRID) [PMID 32807901]; RB1CC1 (BioGRID) [PMID 32807901, 34226595]; RBBP4 (BioGRID) [PMID 32807901]; RBBP7 (BioGRID) [PMID 32807901]; RBFOX3 (BioGRID) [PMID 32807901]; RBM10 (BioGRID) [PMID 32807901]; RBM14 (BioGRID) [PMID 32807901]; RBM15 (BioGRID) [PMID 32807901]; RBM17 (BioGRID) [PMID 32807901].
UFL1 interacts with RBM25 (BioGRID) [PMID 32807901]; RBM28 (BioGRID) [PMID 32807901]; RBM39 (BioGRID) [PMID 32807901]; RBM42 (BioGRID) [PMID 32807901]; RBM8A (BioGRID) [PMID 32807901]; RBMX (BioGRID) [PMID 32807901]; RCC2 (BioGRID) [PMID 32807901]; RCL1 (BioGRID) [PMID 32807901]; RCN2 (BioGRID) [PMID 32807901]; REEP5 (BioGRID) [PMID 34079125]; RFC3 (BioGRID) [PMID 32807901]; RFC4 (BioGRID) [PMID 32807901]; RFC5 (BioGRID) [PMID 32807901]; RHOA (BioGRID) [PMID 31871319]; RIOK1 (BioGRID) [PMID 32807901]; RIOX2 (BioGRID) [PMID 32807901]; RMDN3 (BioGRID) [PMID 32807901]; RMND5A (BioGRID) [PMID 32807901]; RNH1 (BioGRID) [PMID 32807901]; RNPS1 (BioGRID) [PMID 32807901]; ROCK1 (BioGRID) [PMID 32807901]; RPAP1 (BioGRID) [PMID 32807901]; RPF2 (BioGRID) [PMID 32807901]; RPL10 (BioGRID) [PMID 32807901]; RPL10A (BioGRID) [PMID 32807901].
UFL1 interacts with RPL11 (BioGRID) [PMID 32807901]; RPL12 (BioGRID) [PMID 32807901]; RPL13 (BioGRID) [PMID 32807901]; RPL13A (BioGRID) [PMID 32807901]; RPL14 (BioGRID) [PMID 32807901]; RPL15 (BioGRID) [PMID 32807901]; RPL17 (BioGRID) [PMID 32807901]; RPL18 (BioGRID) [PMID 32807901]; RPL18A (BioGRID) [PMID 32807901]; RPL19 (BioGRID) [PMID 32807901, 35271311]; RPL21 (BioGRID) [PMID 32807901]; RPL22 (BioGRID) [PMID 32807901]; RPL22L1 (BioGRID) [PMID 32807901]; RPL23 (BioGRID) [PMID 32807901]; RPL23A (BioGRID) [PMID 32807901]; RPL24 (BioGRID) [PMID 32807901]; RPL26 (BioGRID) [PMID 32807901]; RPL27 (BioGRID) [PMID 32807901]; RPL27A (BioGRID) [PMID 32807901]; RPL28 (BioGRID) [PMID 32807901]; RPL29 (BioGRID) [PMID 32807901]; RPL3 (BioGRID) [PMID 32807901]; RPL30 (BioGRID) [PMID 32807901]; RPL31 (BioGRID) [PMID 32807901]; RPL32 (BioGRID) [PMID 32807901].
UFL1 interacts with RPL34 (BioGRID) [PMID 32807901]; RPL35 (BioGRID) [PMID 32807901]; RPL35A (BioGRID) [PMID 32807901]; RPL36 (BioGRID) [PMID 32807901]; RPL36AL (BioGRID) [PMID 32807901]; RPL37A (BioGRID) [PMID 32807901]; RPL38 (BioGRID) [PMID 32807901]; RPL4 (BioGRID) [PMID 32807901]; RPL5 (BioGRID) [PMID 32807901, 35271311]; RPL6 (BioGRID) [PMID 32807901]; RPL7 (BioGRID) [PMID 32807901]; RPL7A (BioGRID) [PMID 32807901]; RPL7L1 (BioGRID) [PMID 32807901]; RPL8 (BioGRID) [PMID 32807901]; RPL9 (BioGRID) [PMID 32807901]; RPL9P7 (BioGRID) [PMID 32807901]; RPL9P8 (BioGRID) [PMID 32807901]; RPLP0 (BioGRID) [PMID 32807901]; RPLP1 (BioGRID) [PMID 32807901]; RPLP2 (BioGRID) [PMID 32807901]; RPN1 (BioGRID) [PMID 32807901, 34079125]; RPN2 (BioGRID) [PMID 34079125]; RPP25 (BioGRID) [PMID 32807901]; RPP30 (BioGRID) [PMID 32807901]; RPS10 (BioGRID) [PMID 32807901].
UFL1 interacts with RPS11 (BioGRID) [PMID 32807901]; RPS12 (BioGRID) [PMID 32807901]; RPS13 (BioGRID) [PMID 32807901]; RPS14 (BioGRID) [PMID 32807901]; RPS15 (BioGRID) [PMID 32807901]; RPS15A (BioGRID) [PMID 32807901]; RPS16 (BioGRID) [PMID 32807901]; RPS17 (BioGRID) [PMID 32807901]; RPS18 (BioGRID) [PMID 32807901]; RPS19 (BioGRID) [PMID 32807901]; RPS19BP1 (BioGRID) [PMID 32807901]; RPS2 (BioGRID) [PMID 32807901]; RPS20 (BioGRID) [PMID 32807901]; RPS21 (BioGRID) [PMID 32807901]; RPS23 (BioGRID) [PMID 32807901]; RPS24 (BioGRID) [PMID 32807901]; RPS25 (BioGRID) [PMID 32807901]; RPS26P11 (BioGRID) [PMID 32807901]; RPS27 (BioGRID) [PMID 32807901]; RPS27A (BioGRID) [PMID 32807901]; RPS29 (BioGRID) [PMID 32807901]; RPS3 (BioGRID) [PMID 32807901]; RPS3A (BioGRID) [PMID 32807901]; RPS4X (BioGRID) [PMID 32807901]; RPS5 (BioGRID) [PMID 32807901].
UFL1 interacts with RPS6 (BioGRID) [PMID 32807901]; RPS7 (BioGRID) [PMID 32807901]; RPS8 (BioGRID) [PMID 32807901]; RPS9 (BioGRID) [PMID 32807901]; RPSA (BioGRID) [PMID 32807901]; RRBP1 (BioGRID) [PMID 32807901]; RRP12 (BioGRID) [PMID 32807901]; RRP1B (BioGRID) [PMID 32807901]; RSL1D1 (BioGRID) [PMID 32807901]; RTCB (BioGRID) [PMID 32807901]; RTRAF (BioGRID) [PMID 32807901]; RUVBL1 (BioGRID) [PMID 32807901]; RUVBL2 (BioGRID) [PMID 32807901]; S100A6 (BioGRID) [PMID 33961781]; S100P (BioGRID) [PMID 33961781]; SAMM50 (BioGRID) [PMID 32807901]; SARS2 (BioGRID) [PMID 32807901]; SART1 (BioGRID) [PMID 32807901]; SAYSD1 (BioGRID) [PMID 36848233]; SCAF8 (BioGRID) [PMID 32807901]; SCYL2 (BioGRID) [PMID 32807901]; SDCBP (BioGRID) [PMID 32807901]; SDHA (BioGRID) [PMID 32807901]; SEC61B (BioGRID) [PMID 34079125]; SEC62 (BioGRID) [PMID 34079125].
UFL1 interacts with SEC63 (BioGRID) [PMID 32807901, 33957083]; SELENOM (BioGRID) [PMID 33961781]; SEMA3G (BioGRID) [PMID 32807901]; SENP3 (BioGRID) [PMID 26511642]; SERBP1 (BioGRID) [PMID 32807901]; SETSIP (BioGRID) [PMID 32807901]; SF1 (BioGRID) [PMID 32807901]; SF3A1 (BioGRID) [PMID 32807901]; SF3A2 (BioGRID) [PMID 32807901]; SF3A3 (BioGRID) [PMID 32807901]; SF3B1 (BioGRID) [PMID 32807901]; SF3B2 (BioGRID) [PMID 32807901]; SF3B3 (BioGRID) [PMID 32807901]; SF3B4 (BioGRID) [PMID 32807901]; SF3B5 (BioGRID) [PMID 32807901]; SF3B6 (BioGRID) [PMID 32807901]; SFPQ (BioGRID) [PMID 32807901]; SFSWAP (BioGRID) [PMID 32807901]; SFXN4 (BioGRID) [PMID 32807901]; SLC16A1 (BioGRID) [PMID 32807901]; SLC18A2 (BioGRID) [PMID 33961781]; SLC25A1 (BioGRID) [PMID 32807901]; SLC25A10 (BioGRID) [PMID 32807901]; SLC25A11 (BioGRID) [PMID 32807901]; SLC25A12 (BioGRID) [PMID 32807901].
UFL1 interacts with SLC25A13 (BioGRID) [PMID 32807901]; SLC25A3 (BioGRID) [PMID 32807901]; SLC25A5 (BioGRID) [PMID 32807901]; SLC25A6 (BioGRID) [PMID 32807901]; SLC3A2 (BioGRID) [PMID 32807901]; SMARCA1 (BioGRID) [PMID 32807901]; SMCHD1 (BioGRID) [PMID 32807901]; SMU1 (BioGRID) [PMID 32807901]; SND1 (BioGRID) [PMID 32807901]; SNRNP200 (BioGRID) [PMID 32807901]; SNRNP70 (BioGRID) [PMID 32807901]; SNRPA (BioGRID) [PMID 32807901]; SNRPA1 (BioGRID) [PMID 32807901]; SNRPB (BioGRID) [PMID 32807901]; SNRPD1 (BioGRID) [PMID 32807901]; SNRPD2 (BioGRID) [PMID 32807901]; SNRPD3 (BioGRID) [PMID 32807901]; SNRPE (BioGRID) [PMID 32807901]; SNRPGP15 (BioGRID) [PMID 32807901]; SNW1 (BioGRID) [PMID 32807901]; SPIN1 (BioGRID) [PMID 32807901]; SPINDOC (BioGRID) [PMID 32807901]; SPTAN1 (BioGRID) [PMID 32807901]; SPTBN1 (BioGRID) [PMID 32807901]; SRBD1 (BioGRID) [PMID 32807901].
UFL1 interacts with SRP14 (BioGRID) [PMID 32807901, 35271311]; SRP19 (BioGRID) [PMID 35271311]; SRPK1 (BioGRID) [PMID 32807901]; SRPK2 (BioGRID) [PMID 32807901]; SRRM1 (BioGRID) [PMID 32807901]; SRRM2 (BioGRID) [PMID 32807901]; SRSF1 (BioGRID) [PMID 32807901]; SRSF10 (BioGRID) [PMID 32807901]; SRSF11 (BioGRID) [PMID 32807901]; SRSF2 (BioGRID) [PMID 32807901]; SRSF3 (BioGRID) [PMID 32807901]; SRSF5 (BioGRID) [PMID 32807901]; SRSF7 (BioGRID) [PMID 32807901]; SRSF9 (BioGRID) [PMID 32807901]; SSB (BioGRID) [PMID 32807901]; SSBP1 (BioGRID) [PMID 32807901]; SSR1 (BioGRID) [PMID 32807901, 34079125]; SSRP1 (BioGRID) [PMID 32807901]; SSUH2 (BioGRID) [PMID 33961781]; STAU1 (BioGRID) [PMID 30948266, 32807901]; STIM1 (BioGRID) [PMID 34079125]; STIP1 (BioGRID) [PMID 33239621]; STK38 (BioGRID) [PMID 32807901]; STK38L (BioGRID) [PMID 32807901]; STOM (BioGRID) [PMID 32807901].
UFL1 interacts with STOML2 (BioGRID) [PMID 32807901]; STRAP (BioGRID) [PMID 32807901]; STUB1 (BioGRID) [PMID 32807901]; STX4 (BioGRID) [PMID 34079125]; STYXL2 (BioGRID) [PMID 32807901]; SUB1 (BioGRID) [PMID 32807901]; SUPT16H (BioGRID) [PMID 32807901]; SYNCRIP (BioGRID) [PMID 32807901]; SYNE3 (BioGRID) [PMID 34079125]; SYVN1 (BioGRID) [PMID 31056421]; TAB1 (BioGRID) [PMID 32807901]; TARDBP (BioGRID) [PMID 32807901]; TARS1 (BioGRID) [PMID 32807901]; TBK1 (BioGRID) [PMID 37506885]; TBL2 (BioGRID) [PMID 32807901]; TCP1 (BioGRID) [PMID 32807901]; TCTN3 (IntAct/BioGRID) [PMID 26638075]; TECR (BioGRID) [PMID 32807901]; TEX10 (BioGRID) [PMID 32807901]; TFAM (BioGRID) [PMID 32807901]; TFB1M (BioGRID) [PMID 32807901]; TFIP11 (BioGRID) [PMID 32807901]; THOC2 (BioGRID) [PMID 32807901]; THOC3 (BioGRID) [PMID 32807901]; THRAP3 (BioGRID) [PMID 32807901].
UFL1 interacts with TIMM23 (BioGRID) [PMID 32807901]; TIMM44 (BioGRID) [PMID 32807901]; TIPARP (BioGRID) [PMID 35439318]; TIPRL (BioGRID) [PMID 32545848]; TMA16 (BioGRID) [PMID 32807901]; TMCO1 (BioGRID) [PMID 32807901]; TMED10 (BioGRID) [PMID 32807901, 35271311]; TMEM11 (BioGRID) [PMID 32807901]; TMEM33 (BioGRID) [PMID 32807901]; TMEM43 (BioGRID) [PMID 32807901]; TMEM9 (BioGRID) [PMID 33961781]; TMEM9B (BioGRID) [PMID 33961781]; TMPO (BioGRID) [PMID 32807901, 34079125]; TMPRSS11B (BioGRID) [PMID 34709727]; TMPRSS13 (BioGRID) [PMID 33961781]; TMPRSS2 (BioGRID) [PMID 34709727]; TMPRSS4 (BioGRID) [PMID 34709727]; TMT1A (BioGRID) [PMID 34079125]; TNF (IntAct/BioGRID) [PMID 26186194, 28514442]; TOMM20 (BioGRID) [PMID 32807901]; TOMM22 (BioGRID) [PMID 32807901]; TOMM40 (BioGRID) [PMID 32807901]; TOP1 (BioGRID) [PMID 32807901]; TP53 (BioGRID) [PMID 32807901]; TPI1 (BioGRID) [PMID 32807901].
UFL1 interacts with TPM1 (BioGRID) [PMID 32807901]; TPM3 (BioGRID) [PMID 32807901]; TRA2A (BioGRID) [PMID 32807901]; TRA2B (BioGRID) [PMID 32807901]; TRIM21 (BioGRID) [PMID 32807901]; TRIM25 (BioGRID) [PMID 32807901]; TRIM28 (BioGRID) [PMID 32807901]; TRIM67 (BioGRID) [PMID 36215168]; TRMT10C (BioGRID) [PMID 32807901]; TRMT112 (BioGRID) [PMID 32807901]; TRMT1L (BioGRID) [PMID 32807901]; TSC22D3 (BioGRID) [PMID 32545848]; TSR1 (BioGRID) [PMID 32807901]; TUBA1A (BioGRID) [PMID 32807901]; TUBA1B (BioGRID) [PMID 32807901]; TUBA1C (BioGRID) [PMID 32807901]; TUBB (BioGRID) [PMID 32807901]; TUBB2B (BioGRID) [PMID 32807901]; TUBB4B (BioGRID) [PMID 32807901]; TUFM (BioGRID) [PMID 32807901]; TWF1 (BioGRID) [PMID 32807901]; TXN (BioGRID) [PMID 32807901]; TXNDC12 (BioGRID) [PMID 32807901]; U2AF1 (BioGRID) [PMID 32807901]; U2AF2 (BioGRID) [PMID 32807901].
UFL1 interacts with U2SURP (BioGRID) [PMID 32807901]; UBE2D1 (IntAct) [PMID 19690564]; UBE2D2 (IntAct) [PMID 19690564]; UBE2D3 (IntAct) [PMID 19690564]; UBE2D4 (IntAct) [PMID 19690564]; UBE2E1 (IntAct) [PMID 19690564]; UBE2E3 (IntAct) [PMID 19690564]; UBE2W (IntAct) [PMID 19690564]; UBTF (BioGRID) [PMID 32807901]; UFC1 (IntAct/BioGRID) [PMID 32545848, 32807901, 33961781, 37595036]; UFM1 (BioGRID) [PMID 33961781]; UNC93B1 (IntAct/BioGRID) [PMID 30833792]; UPF1 (BioGRID) [PMID 32807901]; UPF2 (BioGRID) [PMID 32807901]; UPF3B (BioGRID) [PMID 32807901]; UQCR10 (BioGRID) [PMID 32807901]; UQCRC2 (BioGRID) [PMID 32807901]; UQCRQ (BioGRID) [PMID 32807901]; USP1 (IntAct) [PMID 37595036]; USP10 (BioGRID) [PMID 32807901]; VDAC2 (BioGRID) [PMID 32807901]; VDAC3 (BioGRID) [PMID 32807901]; VIM (BioGRID) [PMID 32807901]; VPS33A (BioGRID) [PMID 32807901]; VPS35 (BioGRID) [PMID 35271311].
UFL1 interacts with VTN (BioGRID) [PMID 32807901]; WDR33 (BioGRID) [PMID 32807901]; WDR43 (BioGRID) [PMID 32807901]; WDR5 (BioGRID) [PMID 32807901, 33022573]; WDR6 (BioGRID) [PMID 32807901]; WDR77 (BioGRID) [PMID 32807901]; WIF1 (BioGRID) [PMID 33961781]; XDH (BioGRID) [PMID 32807901]; XPO1 (BioGRID) [PMID 32807901]; XRCC5 (BioGRID) [PMID 32807901]; XRCC6 (BioGRID) [PMID 32807901]; XRN2 (BioGRID) [PMID 32807901]; YBX1 (BioGRID) [PMID 32807901]; YBX3 (BioGRID) [PMID 32807901]; YTHDC1 (BioGRID) [PMID 32807901]; YTHDC2 (BioGRID) [PMID 32807901]; YWHAE (BioGRID) [PMID 32807901]; YWHAQ (BioGRID) [PMID 32807901]; YWHAZ (BioGRID) [PMID 32807901]; ZBTB24 (BioGRID) [PMID 32807901]; ZC3H11A (BioGRID) [PMID 32807901]; ZC3H15 (BioGRID) [PMID 32807901]; ZC3HAV1 (BioGRID) [PMID 32807901]; ZCCHC3 (BioGRID) [PMID 32807901]; ZNF219 (BioGRID) [PMID 32545848].
UFL1 interacts with ZNF326 (BioGRID) [PMID 32807901]; ZNF488 (BioGRID) [PMID 32807901]; ZNF622 (BioGRID) [PMID 24778252]; ZNF768 (BioGRID) [PMID 32807901]; ZNF787 (BioGRID) [PMID 32807901]; ZNRD2 (BioGRID) [PMID 32807901]; ZRANB1 (BioGRID) [PMID 35944360].